Cystic Fibrosis
Homo sapiens, Harmonizome dataset HuGE Navigator Gene-Phenotype Associations

An autosomal recessive disease that is characterized by the buildup of thick, sticky mucus that can damage many organs. (Human Disease Ontology, DOID_1485)

Set type: phenotype
Association: gene-phenotype associations by automated GWAS curation
Measurement: genetic association by text-mining

Genes (252):
ABCB1, ABCB4, ABCC1, ABL1, ABO, ACE, ACKR3, ADIPOR2, ADRB2, AGER, AKT1, AKT2, AKT3, APIP, AZU1, BMX, C3, CALCR, CAPN10, CCL1, CCL11, CCL13, CCL2, CCL23, CCL24,
CCL26, CCL3, CCL4, CCL7, CCL8, CCR1, CCR3, CCR5, CCR6, CCR7, CCR9, CCRL2, CD14, CDC42, CDKAL1, CDKN2A, CDKN2B, CFB, CFTR, CHIT1, CHUK, CLCA1, CLCA4, CLCN2, COL1A1,
CSK, CXCL10, CXCL11, CXCL13, CXCL14, CXCL2, CXCL3, CXCL6, CXCL8, CXCR1, CXCR2, CYBB, CYP21A2, CYP2C19, DEFA4, DEFB1, DEFB103B, DEFB104A, DEFB4A, DUOX1, DUOX2, DUOXA1, EDN1, EDN2, EDN3,
EDNRA, EDNRB, EHF, ESR1, FCGR2A, FCN1, FCN2, FGR, FPR2, FUT2, FUT3, FYN, GCLC, GSTM1, GSTM3, GSTP1, GSTT1, HCK, HFE, HLA-DQA1, HLA-DQB1, HLA-DRB1, HMOX1, HRAS, HSPA1B,
ICAM1, IFNGR1, IFRD1, IGF2BP2, IKBKB, IL10, IL17C, IL18, IL1A, IL1B, IL1R1, IL1RN, IL2, IL4, IL6, IRAK1, IRAK2, IRAK4, KRT18, KRT19, KRT8, LBP, LCK, LCT, LMAN1,
LPO, LTA, LYN, MAPK1, MAPK10, MAPK11, MAPK13, MAPK14, MAPK8, MAPK9, MASP1, MASP2, MBL2, MEFV, MIF, MMP12, MSRA, MUC1, MUC2, MUC5AC, MUC7, NCF2, NCF4, NFKBIA, NFKBIB,
NFKBIE, NOS1, NOS2, NOS3, NOX1, NOX3, NOX4, NOX5, NR3C1, NRAS, OGG1, P2RY1, P2RY2, PAK1, PAK2, PF4V1, PIK3CA, PIK3CB, PIK3CD, PIK3R1, PIK3R2, PIK3R5, PLA2G2A, PLA2G2D, PLA2G2E,
PLA2G2F, PLA2G3, PLA2G4A, PLA2G4B, PLA2G4C, PLCB1, PLCB2, PLCB3, PLCB4, PLCD1, PLCD3, PLCD4, PLCE1, PLCG1, PLCG2, PPP2R1A, PRSS1, PTGS1, PTGS2, PTK2, PTK2B, PTPA, PTX3, RAC1, RAC2,
RASSF6, RHOA, RHOC, RHOG, ROCK1, ROCK2, SCNN1A, SCNN1B, SCNN1G, SERPINA1, SFTPD, SLC26A9, SLC40A1, SLC4A4, SLC6A14, SLC9A3, SNAP23, SNCA, SPINK1, SRC, STAT3, STX1A, TAP1, TAP2, TCF7L2,
TF, TFR2, TGFB1, TLR1, TLR10, TLR2, TLR3, TLR4, TLR5, TLR6, TLR7, TLR8, TLR9, TNF, TNFRSF1A, TRAF1, TRAF2, TRAF3, TRAF4, TRAF5, TRAF6, UGT1A1, VCAM1, VDR, XRCC1,
YES1, ZAP70
